reverse cholesterol transport
Sus scrofa, Gene Ontology annotations

The directed movement of peripheral cell cholesterol, cholest-5-en-3-beta-ol, towards the liver for catabolism.

Identifier: GO:0043691
Parent terms: is a cholesterol transport
Aspect: biological process
Evidence codes: IEA electronic annotation

Genes annotated directly: involved in, IEA (8):
ABCA1, APOE, CES1, LIPG, SCARB1, LCAT, APOA4, ABCA5
